PLAG1 (PLAG1 zinc finger)
Homo sapiens, ChEA3 tissue library, upper GI

Content: genes co-expressed with the factor in samples of this tissue

Co-expressed genes (300):
CWC25, RP11-436J20.1, RP11-446P9.1, RP11-458F8.3, OR8B1P, LACTB, TIMM8BP2, UBE2D3P1, FZD8, SMIM45, HMGB1P24, TMA7, RPL12P1, FFAR1, RP11-373E16.1, ABT1, MTIF3, CTD-2161E19.1, ANKRD31, KBTBD7, NOP56P3, ZNF239, RPSAP29, RPL34P23, RPL37P15,
RP11-566K19.8, MN1, FOLH1B, RP13-15M17.1, RP11-40C6.2, NCKAP5, PLIN1, PRR5, PDPN, CDC40, HNRNPA3P3, AC008753.3, LOXL3, PARP4P2, RP11-864N7.2, HNRNPA3P9, ADAMTSL1, CKLF-CMTM1, BBS12, KIN, MYOM2, ZNF260, AP4B1, AC091633.2, CRLF2,
SIKE1, RPS11P7, RP11-124L9.6, PGM5P2, SH3GL1P3, DACH2, RPL12P2, CLK4, MRPS18C, NECTIN4-AS1, HSD17B7, VEGFD, LAT2, RPLP1P11, RP11-428J1.2, BMP4, RNF122, RP11-977G19.10, RARRES2, CPQ, CNIH3, PAIP1, AMOT, HSD17B14, SRARP,
GAMT, RP11-50D9.1, TSPAN12, RP1-274L7.4, FOXS1, ST8SIA4, MS4A15, CLEC11A, RPL9P32, PCDHB12, HNRNPCP2, NANOGNBP3, DEPDC7, RP11-57C13.5, RP11-832N8.1, CDIN1, RPLP1P6, FBLN5, EMX2, ADAT2, CTD-2192J16.22, VRK3, TMEM70, TMEM116, KYAT1,
SLC5A10, RP11-586D19.1, MRNIP, TRAPPC9, SDHAP3, AP000936.1, CNTN5, INAFM1, ZNF677, SERPINE2, POGZ, ZNF844, ARIH2OS, BNIP1, RPS19P1, SLC25A45, RPL21P39, HELLS, RPL37P23, APH1B, GRIN2B, RAD52, RAD1, APELA, NPAS3,
CLDN11, CERS1, COL21A1, SLC16A2, PALD1, AC007040.11, BICC1, RPL35A, ATG14, RP11-3K24.1, SNRPA1, GLI2, CYP2E1, PEAR1, RPS27A, RPLP2, TUBBP1, AC016727.3, COL14A1, DNAJC15, PCBP4, AC159540.14, RPL26, GPLD1, UGT2B11,
RP11-10G12.1, BSN, RP11-161H23.8, NECAP2, AC013474.4, RPSAP48, SRGAP2B, KCNAB3, CDH11, SDS, CACNG8, FMNL3, NR2F1, TMEM18, HDAC4, GPR62, SLITRK4, LAMTOR3, PMS2, RPS27, SLX4IP, RP11-318C24.1, TRAPPC5, PCDHGA10, ZBP1,
RP11-844P9.2, RP11-477G18.2, AC012314.1, AC012314.2, AC012314.3, AC012314.4, AC012314.5, AC012314.6, SLITRK2, NFKBIL1, NHS, TERF1, P2RX3, RPL10AP1, CARD8, RPS20, SLC13A5, ZNF177, HMGCLL1, PET100, FARS2, ZNF414, TMEM256, DDT, HECTD2,
MMP23B, PXMP4, GUSBP9, TAGAP, BTF3, RMP64, TPH1, MRPS31, TMEM106B, NR6A1, TMA16, PCBD1, ROBO3, PKP2, ATP6AP2, CCDC68, LEO1, TRIM41, AC068533.7, TRAPPC2B, ZNF100, STING1, ADAM17, GS1-309P15.4, PRR16,
PLEKHA3, ZNF254, EXTL2, ZNF827, PCDHGA1, RINL, PMP22, MFSD6L, SHOX, RPL17P2, ZRANB2, MIXL1, GIGYF1, ZNF826P, RPS28, ARX, KCNT2, CYGB, PRRG3, RAC1P2, CYP7B1, OSBPL6, GSTT2, RP11-681H10.1, CTC-425K20.1,
PRIM1, SLC30A7, PPP1R1B, UCKL1, MAGEH1, ECHDC1, FLT3LG, HNRNPDL, ZNF268, ZNF397, RPS16, RP11-471J7.1, ZDHHC20P3, RP11-1152B5.1, GPS2, PHF14, CATIP, NAALADL2, LPAR6, MTRNR2L12, RP11-365D23.2, MBD5, SIX3, RCHY1, SSR2,
PCDH18, SLC5A2, SLC3A1, SRGAP1, RIC8B, HPSE2, ARID3A, KCNH5, CERCAM, SCYL3, RNF168, RP11-640N20.6, NUFIP1P1, RP11-485M7.1, PCNX4, SPC25, CTD-2265D6.2, CSAD, RPL24, MLLT3, PCNX2, SLC60A2P1, ISCA1, RP5-994D16.11, RPL9P8
